# hydroxymethylglutaryl-CoA lyase activity

Organism: Dictyostelium discoideum
Source: Gene Ontology annotations
Aspect: molecular function
Evidence codes: IBA biological aspect of ancestor; IEA electronic annotation

Catalysis of the reaction: (S)-3-hydroxy-3-methylglutaryl-CoA = acetoacetate + acetyl-CoA.

Genes annotated directly (1):
- hmgL (hydroxymethylglutaryl-CoA lyase): enables, IEA; IBA

Identifier: GO:0004419
Parent terms: is a oxo-acid-lyase activity
